# C01A2.4

Organism: Caenorhabditis elegans
Source: WormEnrichr library GO Biological Process 2018
Set type: genes annotated to a Gene Ontology biological process

Genes (26):
- alfa-1 (ALS/FTD Associated gene homolog)
- arl-1 (ADP-ribosylation factor-like protein 1)
- arl-5 (ADP-ribosylation factor-like protein 5)
- arl-6 (ADP-ribosylation factor-like protein 6)
- arl-8 (ADP-ribosylation factor-like protein 8B)
- bec-1 (Beclin homolog)
- ccz-1 (Vacuolar fusion protein CCZ1 homolog)
- cdk-5 (Cyclin-dependent-like kinase 5)
- crp-1 (Cdc-42 Related Protein)
- csnk-1 (Casein kinase I gamma)
- eea-1 (FYVE-type domain-containing protein)
- ehbp-1 (EH domain-binding protein 1)
- F11F1.1 (DUF148 domain-containing protein;SXP/RAL-2 family protein Ani s 5-like cation-binding domain-containing protein)
- gos-28 (Golgi SNAP receptor complex member 1)
- kin-20 (Casein kinase I isoform delta)
- maa-1 (ACB domain-containing protein)
- mtm-6 (Phosphatidylinositol-3,5-bisphosphate 3-phosphatase MTMR6;phosphatidylinositol-3,5-bisphosphate 3-phosphatase)
- mtm-9 (Myotubularin-related protein 9)
- sdpn-1 (SH3 domain-containing protein)
- snap-29 (Soluble NSF attachment protein 29)
- unc-104 (Kinesin-like protein unc-104)
- unc-16 (JNK-interacting protein)
- vps-2 (Charged multivesicular body protein 2a)
- vti-1 (t-SNARE coiled-coil homology domain-containing protein)
- wdfy-2 (WD repeat and FYVE domain-containing protein 2)
- ZC373.3 (non-specific serine/threonine protein kinase)
